GO term: Atg8 activating enzyme activity
Species: Candida albicans SC5314
Database: Gene Ontology annotations
Description: Catalysis of the activation of the small ubiquitin-related modifier APG8, through the formation of an ATP-dependent high-energy thiolester bond.
Identifier: GO:0019779
Synonyms: APG7
Parent terms: is a ubiquitin-like modifier activating enzyme activity
Aspect: molecular function
Evidence codes: IBA biological aspect of ancestor

Genes annotated directly (1):
- APG7 (Apg7p): enables, IBA
